normal protein degradation during meiosis
Schizosaccharomyces pombe, PomBase single-locus phenotype annotations

A cellular process phenotype in which the degradation of a protein is normal (i.e. indistinguishable from wild type) during meiosis. Protein degradation, also known as protein catabolism, is any metabolic process that results in the destruction of the native, active configuration of a protein, with or without the hydrolysis of peptide bonds.

Identifier: FYPO:0008403
Parent terms: is a normal protein degradation

Genes whose perturbation gives this phenotype (4):
- cdc11 (SIN component scaffold protein cdc11): cdc11-136 (amino_acid_mutation, Not assayed or wild type, Western blot assay) PMID:24838944
- meu14 (sporulation specific PIL domain protein Meu14): meu14delta (deletion, Western blot assay) PMID:24838944
- sid4 (SIN component scaffold protein Sid4): sid4-SA1 (amino_acid_mutation, Not assayed or wild type, Western blot assay) PMID:24838944
- spo15 (mitotic and meiotic spindle pole body protein, gamma tubulin complex linker-related Spo15): spo15delta (deletion, Western blot assay) PMID:24838944
